GO term: 16S rRNA (guanine(1516)-N(2))-methyltransferase activity
Species: Escherichia coli K-12
Database: Gene Ontology annotations
Description: Catalysis of the reaction: guanosine(1516) in 16S rRNA + S-adenosyl-L-methionine = N(2)-methylguanosine(1516) in 16S rRNA + S-adenosyl-L-homocysteine + H+.
Identifier: GO:0036308
Parent terms: is a rRNA (guanine-N2-)-methyltransferase activity
Aspect: molecular function
Evidence codes: IBA biological aspect of ancestor; IDA direct assay; IEA electronic annotation

Genes annotated directly (1):
- rsmJ (16S rRNA m(2)G1516 methyltransferase): enables, IDA PMID:22079366; IEA; IBA
